Ignicoccus hospitalis KIN4/I: curated Gene Ontology annotations
Source: UniProt-GOA
Evidence codes: EXP inferred from experiment; IPI physical interaction; ISS sequence or structural similarity

2-isopropylmalate synthase activity (molecular function, GO:0003852)
- leuA (Probable 2-isopropylmalate synthase): enables, ISS

fructose 1,6-bisphosphate 1-phosphatase activity (molecular function, GO:0042132)
- fbp (Fructose-1,6-bisphosphate aldolase/phosphatase): enables, EXP PMID:20348906

fructose-bisphosphate aldolase activity (molecular function, GO:0004332)
- fbp: enables, EXP PMID:20348906

protein binding (molecular function, GO:0005515)
- atpA (A-type ATP synthase subunit A): enables, IPI with UniProtKB:A8AAA9 PMID:20133662
- atpB (A-type ATP synthase subunit B): enables, IPI with UniProtKB:A8AC29 PMID:20133662
